negative regulation of BMP signaling pathway (GO:0030514)
Drosophila melanogaster, FlyEnrichr library GO Biological Process 2018

Set type: genes annotated to a Gene Ontology biological process

Genes (16):
fuss, spartin, spict, sax, Smurf, cmpy, Snoo, piwi, hiw, Cul2, Acsl, MAN1, Ube3a, Dd, Lpin, fu
